# N-terminal peptidyl-methionine acetylation

Organism: Drosophila melanogaster
Source: Gene Ontology annotations
Aspect: biological process
Evidence codes: IDA direct assay

The acetylation of the N-terminal methionine of proteins to form the derivative N-acetyl-L-methionine.

Genes annotated directly (1):
- Naa60 (N(alpha)-acetyltransferase 60): involved in, IDA PMID:21750686

Identifier: GO:0017196
Parent terms: is a N-terminal protein amino acid acetylation; is a peptidyl-methionine modification
